Gene list: Agranulocytosis
Species: Homo sapiens
Database: Enrichr library GeDiPNet 2023
Set type: genes associated with a disease
Resource: http://gedipnet.bicnirrh.res.in/

Genes (11):
RPL18, HYOU1, NQO2, CSF2, WWTR1, RPS28, UNC13D, SF3B1, TET2, TCN2, CSF3
